Organism: Gallus gallus
Source: Gene Ontology annotations
Aspect: biological process
Evidence codes: IEA electronic annotation

Genes annotated directly (1):
- EP300 (E1A binding protein p300): involved in, IEA

GO term: thigmotaxis
The directed movement of an organism along a spatial gradient of mechanical contact with solid surfaces, typically manifested as a preference for maintaining proximity to walls, edges, or boundaries.
Identifier: GO:0001966
Synonyms: taxis in response to touch stimulus
Parent terms: is a behavior
